Organism: Mus musculus
Source: miEAA, NPInter mature

microRNAs (2):
mmu-miR-665-3p, mmu-miR-1193-3p

microRNA set: Slco4a1
